Organism: Homo sapiens
Source: Gene Ontology annotations
Aspect: molecular function
Evidence codes: TAS traceable author statement

Genes annotated directly (1):
- NNT: enables, TAS PMID:9524818

GO term: NAD(P)+ transhydrogenase (Si-specific) activity
Catalysis of the reaction: NADPH + NAD+ = NADP+ + NADH.
Identifier: GO:0003957
Synonyms: NAD(P) transhydrogenase (B-specific) activity; NAD(P)+ transhydrogenase (B-specific) activity
Parent terms: is a oxidoreductase activity, acting on NAD(P)H as acceptor
